# diadenosine hexaphosphate catabolic process

Organism: Dictyostelium discoideum
Source: Gene Ontology annotations
Aspect: biological process
Evidence codes: IBA biological aspect of ancestor

The chemical reactions and pathways resulting in the breakdown of diadenosine hexaphosphate.

Genes annotated directly (1):
- DDB_G0288039 (hypothetical protein): involved in, IBA

Identifier: GO:1901909
Synonyms: diadenosine hexaphosphate catabolism; diadenosyl hexaphosphate breakdown; diadenosyl hexaphosphate catabolic process; diadenosyl hexaphosphate catabolism; diadenosyl hexaphosphate degradation
Parent terms: is a diadenosine polyphosphate catabolic process
